# RELA_ENCODE

Organism: Homo sapiens
Source: Enrichr library ENCODE and ChEA Consensus TFs from ChIP-X
Set type: target genes near binding peaks of a transcription factor in ChIP experiments

Genes (484):
RPL7L1, MYB, OGA, ZNF837, TICAM2, CBY2, TIMM21, EIF4A2, SMG7-AS1, KLF10, ATP2C1, MIR4426, GSK3B, SGPP2, ZBTB1, RPL31, P4HA1, PTMA, SCAF1, HNRNPA1, KDM1B, MIR1538, ZC3H12D, SFT2D3, TRAF3,
MED22, SNORD2, SORL1, RAB4B-EGLN2, STAT6, YME1L1, SNORD25, PIK3CD-AS1, ZNF267, NFKBIZ, C2orf76, RPL15, CYB5R2, TNFRSF4, H2BC5, MS4A1, BCL10, CD74, SKIL, RPL37A, BST2, ITGB2, PPID, TRIP4, NBN,
PHIP, ABCC4, SNORD24, SYTL3, GPR132, STAT1, TXN, ZFAS1, ZNF518A, NFYA, ADGRG5, LMAN1, MIR365A, OPA3, NOLC1, ZNRD2, CNOT1, CD70, RBX1, FSCN1, IER5, PLGRKT, ARPC2, FBXO15, MIR4734,
CDK13, PIGV, ANO9, FBXO48, EEF2, TMA16, HNRNPH3, SGO1, SNORD12C, LAT2, GABPB1-IT1, LPXN, SENP1, ORAI1, AP4E1, RMDN1, COMMD3-BMI1, MUC17, RCSD1, BORCS8, NFKBIB, NFE2L2, SNORD74, CDKN2A-AS1, H4C9,
TOB2, CCDC97, TIPARP, PPFIBP2, SNORD12B, PSMB8, PTEN, ITGB8, MIR3613, LOC400958, ZBTB37, MIR3175, PCBP1-AS1, ANXA7, DENND3, B2M, CRYZ, MRPL30, FBXO46, ZFP91-CNTF, RPL18, HMGB2, SLC3A2, NFKBIA, TMEM69,
EPC1, PTK6, RWDD2B, COMMD3, H2BC17, SF3B1, LOC149950, KLLN, IKZF3, KLF6, POGLUT1, PMAIP1, ATAD2B, PLA1A, FAS-AS1, RRAS, GADD45B, IRF2BP2, IGFLR1, TICAM1, TASL, ARID5A, POLR2A, PCBP1, CHST7,
TAPBPL, RPS27A, LOC284648, NFKBIE, RPL13, IL7, GATAD2B, SNHG8, REL, RHEX, HSP90AB1, RAB5IF, MRPL1, ZFP91, STX11, RND1, MIR4462, HNRNPA1P10, ATP5ME, PFKM, INTS6, DRAM1, AIM2, CLTC, GPBP1L1,
H2BC11, CNPY3, TRAF3IP2-AS1, SNORD76, CLUHP3, NFKB2, TNFAIP3, EHD1, THOC1, IL21R, IL2RG, MIR4285, RNF207, LCP1, ZNF292, CCDC107, OARD1, SNORA24, ATG16L2, CYLD, WWC1, MARF1, SETD5, CD69, JUN,
RPL10A, PAN2, CXCR4, IFIH1, FCER2, NIBAN1, EEF1A1, METTL21A, ZCWPW1, H4C8, ZBTB32, HERPUD1, NFAT5, HSP90B1, SNX17, MCL1, CIP2A, GPN1, IL6ST, BAZ1A, EIF2B4, ASXL1, CEP135, WDR4, PKM,
HIVEP1, ZPBP2, CCDC121, MFSD2A, RPS19, MIR4519, AGPAT3, NFKBID, TNFRSF14, TYK2, CCDC28B, HTRA2, AP1G1, USP37, PTBP1, LSR, DIPK1A, RAB4B, VASP, CCR8, LINC00339, RFFL, TTF2, ZNFX1, FGF2,
MITD1, DOC2GP, INO80C, ZFP36L2, IRF1, DOCK10, RPL7A, PEA15, BORCS8-MEF2B, MAD2L1BP, EPB41L2, MASTL, MIR4513, RMRP, SNORD75, USP49, DOLK, CBX5, LIMD2, HNF1B, ANGPTL6, TSPAN33, CD40, CYS1, APLF,
ILF3, MIR766, BMP2K, ACTR3, MIR484, CD164, PNRC1, BACC1, IL17REL, REV3L, CITED2, DBI, NRXN2, RPS28, WDR11, NEK8, JAK3, MYL12A, NUP153, RCC1, FAS, FCHSD2, PNRC2, MIR1207, CLHC1,
PRMT1, IL27, AZIN1, SMG7, H1-4, STXBP3, NOD2, IL40, NKIRAS1, KSR1, RIOK1, SYNGR2, MKNK2, TANK, HLA-DQA1, DUSP22, NEDD9, KMT2E, DZIP3, MAP3K5, GPBP1, TYW3, CCDC124, GDPD5, CYP20A1,
JUNB, MIR3190, TLCD1, ARHGAP31, IKBKE, BHLHE40, ETV6, KLHL5, TP53, IER3, SLC75A1, TMEM131L, PBX2, MEPCE, CD48, SMG9, CSF1, PARK7, CCL3, MIR3652, STARD10, MARCKS, ZC3H4, ANP32E, LINC01465,
XPO1, CREB1, ZBTB25, ACTA2, FAM110A, CAMK2D, UPF2, FSTL3, CNOT9, NOCT, IKBKB, ZC3H12C, WRAP53, IL32, GPR55, CD79A, MOB4, MICOS10, SLC9A8, PTPRCAP, CAGE1, ICAM1, DDX39B, H2AC11, PTPN2,
CGAS, GHRL, LOC100506801, SIRT2, KAT6A, SH2B3, TMSB4X, BIRC2, WAC, SPIB, ARL5B, IRF2, SNORD27, TMEM266, ACTB, NDUFA7, SS18, NFKB1, SNN, LOC728175, GTPBP2, LRG1, BIRC3, MMP9, TTC41P,
CIITA, NCF2, SNORD68, EIF2S3, CFLAR, MICOS10-NBL1, DENND4A, LOC646626, ZBTB4, MYH9, LINC00309, ICAM2, B3GNT7, TIPARP-AS1, RAET1K, LRCH3, TMPO, PSMC3IP, SAE1, SNHG1, DNAJB2, H2AC17, ANKRD33B, NINJ1, NIBAN3,
LSP1, MAP3K8, SNORD26, C6orf62, MYO1G, NUP188, DDR2, SPPL2A, SEMA7A, EIF5A, SNORD28, MAP1LC3B2, PIK3R1, RPL5, SRGN, GAS5, SNHG3, CYREN, MIR3191, MIR142, AUP1, TPMT, RBMS3, SPHK2, OXTR,
TNIP1, MALAT1, ZNF775, FUS, ZFP36L1, GABPB1, SNORD77, CD83, NDE1, RFXANK, CCNL1, TRIM13, PFN1, COX18, PPP6R1, HMGXB4, CEP192, UQCRC2, ERN1, DUSP2, NUP54, MIRLET7I, RPRD2, BTG1, CALM2,
PBLD, RPS7, ARL6IP5, RELB, RFX5, RPS6, MIR4493, EBI3, NOP14-AS1
